# U7 snRNA binding

Organism: Drosophila melanogaster
Source: Gene Ontology annotations
Aspect: molecular function
Evidence codes: IBA biological aspect of ancestor; IEA electronic annotation

Binding to a U7 small nuclear RNA (U7 snRNA).

Genes annotated directly (2):
- Lsm10 (Lsm10): enables, IBA
- Lsm11 (Lsm11): enables, IEA; IBA

Identifier: GO:0071209
Parent terms: is a snRNA binding
